Gene list: LILRB1
Species: Homo sapiens
Database: Harmonizome dataset Pathway Commons Protein-Protein Interactions
Description: leukocyte immunoglobulin-like receptor, subfamily B (with TM and ITIM domains), member 1. This gene is a member of the leukocyte immunoglobulin-like receptor (LIR) family, which is found in a gene cluster at chromosomal region 19q13.4. The encoded protein belongs to the subfamily B class of LIR receptors which contain two or four extracellular immunoglobulin domains, a transmembrane domain, and two to four cytoplasmic immunoreceptor tyrosine-based inhibitory motifs (ITIMs). The receptor is expressed on immune cells where it binds to MHC class I molecules on antigen-presenting cells and transduces a negative signal that inhibits stimulation of an immune response. It is thought to control inflammatory responses and cytotoxicity to help focus the immune response and limit autoreactivity. Multiple transcript variants encoding different isoforms have been found for this gene. [provided by RefSeq, Jul 2008] (NCBI Entrez Gene Database, 10859)
Link: http://www.ncbi.nlm.nih.gov/gene/10859
Set type: interacting protein
Association: protein-protein associations from low-throughput or high-throughput protein-protein interaction data
Measurement: association by data aggregation

Genes (8):
B2M, CSK, HLA-A, HLA-B, HLA-C, HLA-F, HLA-G, PTPN6
